Gene list: SCP160
Organism: Saccharomyces cerevisiae
Source: YeastEnrichr library PPI Hubs BioGRID 2018
Set type: interaction partners of the named gene

Genes (234):
POM34, NAB6, RPS14B, ARD1, VPH1, HYP2, CIN8, SNF1, RPL6B, BUL2, PDR5, RPL2A, NPL3, ISW1, MTR4, TCB3, RPS0A, PEP3, SSA4, BFR1, HTB2, LAS1, OXA1, RPS7B, MMS22,
YGR067C, SIS1, TMA46, ACC1, KAR3, RPP1B, RPN5, RPL35A, YME2, HSP104, MSS116, PRY3, YRB2, RPP0, IMD2, AGA1, GSC2, RPL27A, EDC3, DHH1, NIP1, RPL4B, BEM2, TIF35, MAP1,
HRR25, RPS12, ADE3, URA2, SMY1, MDH3, DSN1, PDC1, NEW1, RPP2B, LSM1, PEX29, MIS1, PUF3, RPL20A, RPL9B, RPL25, MBF1, KAR2, FAS2, RPL4A, PHO84, FUN12, RPS9A, YLL032C,
RPL10, ZUO1, SRO7, DEF1, CMD1, EGD1, EGD2, IMD3, ENO1, RPS17A, DOT6, MLP2, PMP1, RPS9B, ENO2, CDC33, SBP1, CKA1, RPS0B, STE7, RPL16B, TPI1, RPL19A, AKL1, RPS2,
YDJ1, ISA1, SEN15, RPS18A, CCT8, RPS16A, SAM50, RPS15, MAP2, IPL1, RPL26A, RPL17A, RTC3, VTC3, HMG1, SSC1, SSN3, FAR1, RPL43A, RPP2A, YGR054W, GPA1, RPS5, SSD1, DCP2,
RPS4A, MYO2, MOT2, ARB1, RIE1, SKI3, NUG1, CCW14, PSP2, SEC16, VBA4, GIS2, CDC39, SSB2, RPS19A, RPS24A, XRN1, RPL14A, MYO4, RPS1A, TIF4631, ASH1, STI1, CDC42, STT3,
HEK2, RPO21, PRT1, RPL30, CRP1, HIS6, SLH1, HSP82, HRB1, RPL12A, TIF4632, RPL36B, STO1, SCP160, RPS8A, YEF3, PRP6, RPL28, RPS14A, TIF1, RBG1, SAC1, NAM7, RLP7, IMD4,
TOM1, VMA1, MSB2, HRD1, SKI2, TPK1, SHM1, HEF3, BRE5, RPS22A, RPS30A, RPS7A, DDI1, RLI1, UBP3, NUM1, RPL18A, SSZ1, SCD6, RPP1A, TCB2, GPM1, UBC, YLR419W, RPN11,
SEA4, PBP1, ERJ5, RPS21A, CSE4, PAB1, NAT1, HSC82, STM1, RPS21B, ECM32, RPL17B, RPL6A, RPL9A, SEC3, FUS3, FAS1, RPL38, PAT1, HMG2, GCD6, TMA108, ASC1, RPL15A, TEF4,
SHE3, GCD11, EAP1, RPL11A, SUP45, BMH1, RPL1A, HOG1, RPL23A
